Organism: Homo sapiens
Source: Rat Genome Database disease ontology annotations
Evidence codes: EXP inferred from experiment; IAGP association of genotype and phenotype; ISS sequence or structural similarity

Genes annotated directly (2):
- CANT1 (calcium activated nucleotidase 1): EXP from CTD; IAGP from ClinVar PMID:25741868; ISS from MouseDO
- XYLT1 (xylosyltransferase 1): EXP from CTD; IAGP from ClinVar PMID:24581741; IAGP from ClinVar PMID:25741868

Further genes annotated to more specific terms (1):
AC109446.2

Disease: Desbuquois dysplasia
An osteochondrodysplasia characterized by short stature, joint laxity, scoliosis, and advanced carpal ossification with a delta phalanx.
Identifier: DOID:0060462
Synonyms: Desbuquois Syndrome; micromelic dwarfism with vertebral and metaphyseal abnormalities and advanced carpotarsal ossification
Parent terms: is a polydactyly; is a osteochondrodysplasia; is a Heterotopic Ossification; is a Joint Instability; is a Dwarfism; is a Craniofacial Abnormalities
Child terms with annotated genes: Desbuquois Dysplasia 2 (2); Desbuquois Dysplasia 1 (2)
